Left ventricular hypertrophy/heart failure
Rattus norvegicus, miEAA, MNDR mature

microRNAs (1):
rno-miR-351-5p
